Organism: Candida albicans SC5314
Source: Gene Ontology annotations
Aspect: biological process
Evidence codes: IEA electronic annotation

Genes annotated directly (2):
- CMP1 (calcineurin catalytic subunit A): acts upstream of or within, IEA
- CAALFM_C108680CA (frequenin): acts upstream of or within, IEA

GO term: negative regulation of calcium ion import across plasma membrane
Any process that stops, prevents or reduces the frequency, rate or extent of calcium ion import across plasma membrane.
Identifier: GO:1905949
Synonyms: down regulation of calcium ion import across plasma membrane; down-regulation of calcium ion import across plasma membrane; downregulation of calcium ion import across plasma membrane
Parent terms: is a negative regulation of calcium ion import; is a negative regulation of calcium ion transmembrane transport; is a regulation of calcium ion import across plasma membrane
Regulates: negatively regulates calcium ion import across plasma membrane
